Phenotype: partially lethal - majority die (part 2 of 2)
Species: Drosophila melanogaster
Database: FlyBase phenotype annotations (phenotypic class, or the anatomical structure affected)
Description: A phenotype of a population that is the death of a majority of animals in that population prior to becoming a mature adult, where mature is defined as after adult stage A3 (FBdv:00006012).
Identifier: FBcv:0000352
Synonyms: semi-lethal
Parent terms: is a partially lethal
Aspect: phenotypic class

Genes whose perturbation gives this phenotype, continued:
- btn: btn<S126113b> (recessive)
- l(3)S144608: l(3)S144608<S144608> (recessive) PMID:9409831
- Atpalpha: Atpα<QSN> PMID:31578524; Atpα<VSN> PMID:31578524
- l(3)S001925: l(3)S001925<S001925> (recessive) PMID:9409831
- mud: mud<4> (female limited) PMID:19145515; mud<1> (female limited) PMID:19145515; mud<2> PMID:8790424; 4 more
- ash2: ash2<S112411> (recessive) PMID:9409831; ash2<S112411> (recessive) PMID:15371308; ash2<I2> PMID:12068954; 1 more
- Pngl: Pngl<ex20> (recessive) PMID:20479940; Pngl<ex14> (recessive) PMID:20479940; Pngl<ex14> PMID:28826503; 4 more
- l(3)S145613: l(3)S145613<S145613> (recessive) PMID:9409831
- l(1)18DEa: l(1)18DEa<3> (recessive) PMID:9136014
- Notum: Notum<I6> PMID:21305649; Notum<I6> (recessive)
- l(3)S010102a: l(3)S010102a<S010102a> (recessive) PMID:9409831
- dl: dl<ΔNLS> PMID:10660298; dl<1> (dominant, maternal effect, heat sensitive) PMID:24009508
- Hinfp: Hinfp<1> PMID:34620709
- Dyro: Dyro<09> (recessive)
- put: put<10> (recessive, cold sensitive) PMID:9504926
- Gpat4: Gpat4<21> PMID:26408093; Gpat4<22> PMID:26408093
- His2Av: His2Av<810> (third instar larval stage) PMID:21444826; His2Av<05146> (recessive); His2Av<810> (pupal stage) PMID:21444826
- l(3)S135409: l(3)S135409<S135409> (recessive) PMID:9409831
- Cerk: Cerk<1> PMID:19892737
- l(3)S048219b: l(3)S048219b<S048219b> (recessive) PMID:9409831
- l(3)S041405: l(3)S041405<S041405> (recessive) PMID:9409831
- l(3)S011004: l(3)S011004<S011004> (recessive)
- Hira: Hira<HR1> (paternal effect, recessive) PMID:21559343; Hira<185b> (paternal effect, recessive) PMID:21559343
- l(3)S047719: l(3)S047719<S047719> (recessive) PMID:9409831
- CIAPIN1: Ciapin1<k10011> (recessive)
- Chpf (Chondroitin polymerizing factor): Chpf<424> PMID:41062067
- D: D<175> PMID:22648855; D<89> PMID:22648855
- shf: shf<EY03173> (recessive) PMID:15691766
- bi: bi<Qd-2> (recessive) PMID:9367427; bi<Qd-1E4> (recessive) PMID:9367427
- betaTub60D: βTub60D<4> (recessive) PMID:8660882
- Bcat: Bcat<Δ> PMID:39838082
- l(2)40Fe: l(2)40Fe<1> (recessive) PMID:2111264
- lost: lost<1> (maternal effect) PMID:21752933
- clu: clu<d08713> PMID:23342118; clu<ΔW> PMID:26931463; clu<d00713> PMID:19638420; 1 more
- Cip4: Cip4<1> PMID:20554864
- Spn27A (Serpin 27A): Spn27A<1> (recessive) PMID:12408809; Spn27A<1> PMID:16861233
- mib1: mib1<L53> (female, germline clone, pupal stage) PMID:15930117; mib1<L53> (female, germline clone, pharate adult stage) PMID:15930117
- Prm: Prm<10631> (recessive)
- Wnt4: Wnt4<C1> (recessive) PMID:11970894; Wnt4<EMS23> (recessive) PMID:11970894; Wnt4<X1> (recessive) PMID:11970894
- Snx3: Snx3<EY05688> PMID:22041890; Snx3<1> PMID:22041890
- Inx2: Inx2<G0036> (recessive); Inx2<G0043> (recessive)
- l(3)10477: l(3)10477<10477>
- Torsin: Torsin<KO78> PMID:27453503; Torsin<KO78> PMID:22022556; Torsin<KO13> PMID:22022556
- Eph: Eph<KD> PMID:22615969
- l(3)S132107b: l(3)S132107b<S132107b> (recessive) PMID:9409831
- CG31743: C4st<340> PMID:41062067
- Pld: Pld<null> (maternal effect) PMID:17156430; Pld<null> PMID:17156430
- Cse1: Cse1<24> PMID:11944946
- l(3)S073403: l(3)S073403<S073403> (recessive) PMID:9409831
- l(1)G0202: l(1)G0202<G0202> (recessive)
- l(3)S045305: l(3)S045305<S045305> (recessive) PMID:9409831
- bon: bon<S043420> (recessive) PMID:9409831
- l(2)40Fd: l(2)40Fd<2> (recessive) PMID:2111264
- r: r<50e>; r<50f>; r<K>; 1 more
- beag: beag<1> PMID:22593074
- spz: spz<Δ8-1> (recessive) PMID:30361090
- l(3)S042610: l(3)S042610<S042610> (recessive) PMID:9409831
- l(3)S044738: l(3)S044738<S044738> (recessive) PMID:9409831
- Liprin-alpha: Liprin-α<oos> (recessive) PMID:21084592
- Madm: Madm<2U3> (pupal stage) PMID:20149264; Madm<2U3> (third instar larval stage) PMID:20149264
- l(2)199: l(2)199<199> (recessive) PMID:12618403
- egg: egg<1473> PMID:38099968; egg<null> (recessive) PMID:17652514; egg<GS7132> (recessive) PMID:17652514
- l(3)S049217d: l(3)S049217d<S049217d> (recessive) PMID:9409831
- l(3)S042412: l(3)S042412<S042412> (recessive) PMID:9409831
- l(3)S132301: l(3)S132301<S132301> (recessive) PMID:9409831
- cav: cav<2248> (dominant, male limited) PMID:21695246
- l(1)G0355: l(1)G0355<G0355> (recessive)
- Dld: Dld<CR00450-TG4.0> PMID:38416643
- dally: dally<06464> (recessive)
- l(1)9Fl: l(1)9Fl<A15> (recessive) PMID:17246184; l(1)9Fl<M14> (recessive) PMID:17246184; l(1)9Fl<B4> (recessive) PMID:17246184
- Kdm5: Kdm5<10424> PMID:29764901; Kdm5<10424> PMID:26673323; Kdm5<k06801> PMID:29764901; 1 more
- Dp1: Dp1<185> (recessive) PMID:12618403
- Dok: Dok<PG155> (male) PMID:16339186
- Xrp1: Xrp1<02515> (recessive)
- Atox1: Atox1<174> PMID:21465178
- l(3)S118502b: l(3)S118502b<S118502b> (recessive) PMID:9409831
- l(3)S130608: l(3)S130608<S130608> (recessive) PMID:9409831
- hpo: hpo<42-48> (pupal stage, somatic clone) PMID:12941273; hpo<42-47> (pupal stage, somatic clone) PMID:12941273
- pum: pum<03203> PMID:9056770; pum<unspecified> (recessive)
- l(3)72Dq: l(3)72Dq<01318> (recessive)
- l(3)S129217b: l(3)S129217b<S129217b> (recessive) PMID:9409831
- eya: eya<E3> (recessive) PMID:9527880; eya<3> PMID:12781687
- Rab5: Rab5<k08232> (second instar larval stage) PMID:12743108; Rab5<k08232> (early third instar larval stage) PMID:12743108
- Vav: Vav<2> (male limited, pupal stage) PMID:20147552; Vav<3> (male limited, pupal stage) PMID:20147552; Vav<1> (male limited, pupal stage) PMID:20147552
- salm: salm<03602> (recessive) PMID:10525348
- Nrx-1 (Neurexin 1): Nrx-1<273> PMID:17785181
- ttk: ttk<02667> (recessive)
- l(3)S133801: l(3)S133801<S133801> (recessive) PMID:9409831
- l(3)S132703: l(3)S132703<S132703> (recessive) PMID:9409831
- dwg: dwg<6> PMID:4631596
- l(3)S043418: l(3)S043418<S043418> (recessive) PMID:9409831
- stoc: stoc<3R-37-12> (recessive) PMID:15166158; stoc<3R-37-12> (recessive)
- Srrm234: Srrm234<eMIC-> PMID:35089784
- moody: moody<ΔC17> (male, recessive) PMID:14691551; moody<ΔD18> (male, recessive) PMID:14691551
- dom: dom<12> (recessive) PMID:11262242; dom<7> (recessive) PMID:11262242; dom<10> (recessive) PMID:11262242; 2 more
- l(3)S000108b: l(3)S000108b<S000108b> (recessive) PMID:9409831
- l(1)9Fi: l(1)9Fi<F16> (recessive) PMID:17246184
- l(3)S138107: l(3)S138107<S138107> (recessive) PMID:9409831
- asp: asp<236> (recessive) PMID:12618403
- Abl: Abl<l3> (recessive) PMID:2118870
- l(2)s1976: l(2)s1976<s1976> (recessive)
- p38a: p38a<1> (nutrition conditional) PMID:21829386
- Grip84 (Gamma-tubulin ring protein 84): Grip84<PG36> (recessive) PMID:16236791
- N: N<nd-1-dse> (heat sensitive) PMID:19956683; N<nd-2> (heat sensitive); N<nd-2> (recessive) PMID:812766
- l(3)S047222: l(3)S047222<S047222> (recessive) PMID:9409831
- l(3)S089013: l(3)S089013<S089013> (recessive) PMID:9409831
- l(3)S072613a: l(3)S072613a<S072613a> (recessive) PMID:9409831
- l(4)102ABg: l(4)102ABg<10> PMID:4208793; l(4)102ABg<6> PMID:4208793; l(4)102ABg<7> PMID:4208793; 5 more
- l(1)G0324: l(1)G0324<G0324> (recessive)
- gish: gish<KG03891> (recessive) PMID:20826312
- l(3)S062314: l(3)S062314<S062314> (recessive) PMID:9409831
- Mmp1: Mmp1<Q273stop> (pupal stage) PMID:12530966; Mmp1<W439stop> (larval stage) PMID:12530966; Mmp1<W208stop> (larval stage) PMID:12530966; 1 more
- sti: sti<GS9053> (larval stage) PMID:15459099; sti<5> (adult stage) PMID:15240570; sti<KG01697> (larval stage) PMID:15459099
- l(3)S025266: l(3)S025266<S025266> (recessive) PMID:9409831
- CCT4: CCT4<LL03589> (recessive, somatic clone) PMID:30792539; CCT4<KG09280> (recessive, somatic clone) PMID:30792539
- dve: dve<E181> PMID:21376808
- l(3)S113403: l(3)S113403<S113403> (recessive) PMID:9409831
- Ant2: Ant2<G0126> (recessive)
- Catsup: Catsup<11> (recessive) PMID:10471719
- l(3)S003006: l(3)S003006<S003006> (recessive) PMID:9409831
- nolo: nolo<Δ4-12> (maternal effect) PMID:24859129
- spt4: spt4<EP2604> (recessive) PMID:10545461
- l(3)S134304b: l(3)S134304b<S134304b> (recessive) PMID:9409831
- l(3)S102303b: l(3)S102303b<S102303b> (recessive) PMID:9409831
- l(3)S047523: l(3)S047523<S047523> (recessive) PMID:9409831
- CG8320 (uncharacterized protein): Tmem208<CR70040-KO-kG4> PMID:38381787
- cher: cher<G1789S.STOP> PMID:36066120
- bob: bob<1> (recessive) PMID:8244010
- slm10A: slm10A<G138>; slm10A<F150>; slm10A<F424>; 7 more
- Rpn10 (Regulatory particle non-ATPase 10): Rpn10<Pw+> (second instar larval stage) PMID:12584246; Rpn10<Pw+> (first instar larval stage) PMID:12584246
- l(3)S112014: l(3)S112014<S112014> (recessive) PMID:9409831
- rumi: rumi<Δ26> (pharate adult stage) PMID:21771811
- Pi4KIIIalpha: Pi4KIIIα<10> PMID:4631596
- cdm: cdm<5-SZ-3929> PMID:19403829
- sprd: sprd<05284> (recessive)
- l(3)01949: l(3)01949<01949> (recessive)
- l(3)S143609: l(3)S143609<S143609> (recessive) PMID:9409831
- Cat (Catalase): Cat<n1> PMID:12715897
- Mcm3: Mcm3<smu> (female limited) PMID:19145515
- l(3)S032111b: l(3)S032111b<S032111b> (recessive) PMID:9409831
- l(1)G0121: l(1)G0121<G0121> (recessive)
- Lar: Lar<bypass> (recessive) PMID:12972609
- l(3)S070005a: l(3)S070005a<S070005a> (recessive) PMID:9409831
- Pp4-19C: Pp4-19C<cmm> (maternal effect, recessive) PMID:9570751
- l(3)00714: l(3)00714<00714> (recessive)
- l(3)S026409a: l(3)S026409a<S026409a> (recessive) PMID:9409831
- l(3)87Eg: l(3)87Eg<S059705b> (recessive) PMID:9409831; l(3)87Eg<S143704> (recessive) PMID:9409831
- Mod(var)E1261: Mod(var)E1261<E1261> (recessive) PMID:11901117
- porin: porin<Rev8> (recessive) PMID:20110367
- l(3)S044729: l(3)S044729<S044729> (recessive) PMID:9409831
- Chsy: Chsy<2> PMID:37694610
- l(3)S145701a: l(3)S145701a<S145701a> (recessive) PMID:9409831
- l(3)3-7E: l(3)3-7E<3-7E> (recessive) PMID:12324951
- sha: sha<KG08508> PMID:16322503
- l(3)S000721: l(3)S000721<S000721> (recessive) PMID:9409831
- l(3)S146508: l(3)S146508<S146508> (recessive) PMID:9409831
- jumu: jumu<Hp126> PMID:10910130
- dome: dome<G0282> (recessive); dome<G0321> (recessive)
- Galt: Galt<Δ1AP2> PMID:23758052
- Lasp (lasp): Lasp<y45> PMID:19036801; Lasp<y41> PMID:19036801
- Rga: Rga<03834> (recessive) PMID:9475742; Rga<03834> (recessive)
- Shc: Shc<BG> (pupal stage, recessive) PMID:10882065; Shc<111-40> (pupal stage, recessive) PMID:10882065; Shc<111-40> (recessive)
- l(3)89Bt: l(3)89Bt<1> PMID:8807299
- l(3)S085505: l(3)S085505<S085505> (recessive) PMID:9409831
- l(3)S023639: l(3)S023639<S023639> (recessive) PMID:9409831
- Pp1-87B (Protein phosphatase 1 at 87B): Pp1-87B<1> PMID:8224813; Pp1-87B<1> (recessive) PMID:3123888
- msn (misshapen): msn<03349> (recessive) PMID:15596544; msn<03349> (recessive) PMID:9335599; msn<03349> (recessive)
- l(3)S001901: l(3)S001901<S001901> (recessive) PMID:9409831
- ptc: ptc<Cwh1> (recessive) PMID:12324945
- l(3)S079101: l(3)S079101<S079101> (recessive) PMID:9409831
- Cbl: Cbl<F165> (recessive, third instar larval stage) PMID:16844358; Cbl<KG03080> PMID:22778134; Cbl<EY11427> PMID:22778134
- l(1)G0467: l(1)G0467<G0467>
- l(1)G0411: l(1)G0411<G0411> (recessive); l(1)G0411<G0411> (female); l(1)G0411<G0411> (male)
- l(3)S138006: l(3)S138006<S138006> (recessive) PMID:9409831
- dap: dap<2> PMID:8980230
- lncRNA:Hsromega: l(3)05241<05241>; lncRNA:Hsrω<66> (recessive) PMID:21399957
- ihog: ihog<DC1> (rescuable maternal effect) PMID:21044292
- nullo: nullo<LIMDF> PMID:1378418
- l(3)S087607b: l(3)S087607b<S087607b> (recessive) PMID:9409831
- l(3)S049508b: l(3)S049508b<S049508b> (recessive) PMID:9409831
- tu(1)R (tu(1)R): tu(1)R<1>
- tu(1)53: tu(1)53<1>
- l(3)S062914b: l(3)S062914b<S062914b> (recessive) PMID:9409831
- Hel89B: Hel89B<08724> PMID:16200050
- Orai: Orai<EY09167> PMID:28131984; Orai<EY09167> (recessive) PMID:26446229
- l(3)S041919: l(3)S041919<S041919> (recessive) PMID:9409831
- Dad: Dad<j1E4> (recessive); Dad<j1E4>; Dad<CB04353> PMID:17194782; 1 more
- HDAC1: HDAC1<04556> (recessive); HDAC1<303> (dominant, male) PMID:10655219; HDAC1<313> (dominant, male) PMID:10655219; 3 more
- l(3)S146315: l(3)S146315<S146315> (recessive) PMID:9409831
- l(3)S118608: l(3)S118608<S118608> (recessive) PMID:9409831
- tup: tup<d03613> (recessive) PMID:20580820
- toy: toy<G7.39> PMID:19484263; toy<hdl> (embryonic stage) PMID:19901536; toy<hdl> (pharate adult stage) PMID:19901536
- Nna1: Nna1<PL90> (male limited) PMID:20620870
- Dr: Dr<Δ68> PMID:16093324
- Mps1: Mps1<C3> PMID:17630834
- Sxl: Sxl<CB05562> PMID:17194782; Sxl<f1> (dominant, female) PMID:20837995
- nAChRbeta1: nAChRβ1<Δex3> PMID:34849910
- l(3)rL061: l(3)rL061<rL061> (recessive)
- l(1)G0128: l(1)G0128<G0128> (recessive)
- l(3)S047431b: l(3)S047431b<S047431b> (recessive) PMID:9409831
- l(3)S041832: l(3)S041832<S041832> (recessive) PMID:9409831
- ed: ed<slH8> (recessive) PMID:11171342; ed<slS12> PMID:8458574; ed<slH8> PMID:8458574
- l(3)S027418: l(3)S027418<S027418> (recessive) PMID:9409831
- Dlish: Dlish<04> (recessive)
- Nulp1: Nulp1<3> PMID:29437009; Nulp1<4> PMID:29437009; Nulp1<2> PMID:29437009; 1 more
- l(1)G0203: l(1)G0203<G0203> (recessive)
- 14-3-3epsilon (14-3-3epsilon): 14-3-3ε<ex4> (recessive) PMID:17660572; 14-3-3ε<j2B10> (recessive) PMID:17660572
- Upf2: Upf2<25G> (recessive) PMID:21317294; Upf2<25G> (male) PMID:24429422
- aop: aop<SY5> PMID:30412049; aop<yan-1> (recessive) PMID:8575295
- l(3)S049610: l(3)S049610<S049610> (recessive) PMID:9409831
- fs(3)302: fs(3)302<1> (recessive)
- l(1)G0087: l(1)G0087<G0087> (recessive)
- l(3)S144405: l(3)S144405<S144405> (recessive) PMID:9409831
- Mod(var)1260: Mod(var)1260<1260> (recessive) PMID:11901117
- M80-11: M80-11<M80-11> PMID:11222137
- l(1)G0346: l(1)G0346<G0346>; l(1)G0346<G0346> (recessive)
- sra (sarah): sra<KO> (larval stage) PMID:16860743; sra<KO> (pupal stage) PMID:16860743
- eRF1: eRF1<22b> (recessive); eRF1<00103> (recessive)
- Pex3: Pex3<2> (nutrition conditional) PMID:24945818
- Alp4: Alp4<07028> (recessive) PMID:10628988
- RNaseZ: RNaseZ<GD10927> PMID:21146608
- l(3)S131216: l(3)S131216<S131216> (recessive) PMID:9409831
- Trxr1: Trxr1<G0481> (recessive)
- Myc: Myc<2> (larval stage, recessive) PMID:14724122; Myc<P0> PMID:16087886; Myc<G0139> (recessive)
- Elp6: Elp6<S008131b> (recessive) PMID:9409831; Elp6<S008131b> (recessive)
- wupA: wupA<24597> (dominant) PMID:33739971; wupA<8384> (dominant) PMID:33739971
- Prat: Prat<12A19> (recessive) PMID:8150282; Prat<62B104> (recessive) PMID:8150282; Prat<49A74> (recessive) PMID:8150282; 1 more
- l(3)S126104: l(3)S126104<S126104> (recessive) PMID:9409831
- Mod(var)1094: Mod(var)1094<1094> (recessive) PMID:11901117
- Pen (Pendulin): Pen<mbmB> (female limited) PMID:19145515
- gpp: gpp<S073214b> (recessive) PMID:9409831
- BckdhA: Bckdha<CR70145-TG4.2> PMID:38416643; Bckdha<Δ> PMID:39838082
- msps: msps<MJ15> PMID:10477755
- l(3)S083603: l(3)S083603<S083603> (recessive) PMID:9409831
- pyr: pyr<18> (recessive) PMID:19515694
- lic: lic<G0252> (male); lic<G0252> (recessive); lic<G0252> (female)
- l(3)S131103: l(3)S131103<S131103> (recessive) PMID:9409831
- Zasp66: Zasp66<CRISPR> PMID:31123042
- ras: ras<l19> (recessive) PMID:17246184; ras<G0238> (recessive)
- l(3)S040506: l(3)S040506<S040506> (recessive) PMID:9409831
- l(3)S063818: l(3)S063818<S063818> (recessive) PMID:9409831
- l(3)S020114: l(3)S020114<S020114> (recessive) PMID:9409831
- l(3)03644: l(3)03644<03644> (recessive)
- l(3)S128010b: l(3)S128010b<S128010b> (recessive) PMID:9409831
- l(3)S018801: l(3)S018801<S018801> (recessive) PMID:9409831
- jagn (jagunal): jagn<D16N> (recessive) PMID:17389229
- car: car<G0447> (recessive)
- PCB: Pcb<EP2547> (recessive) PMID:25447741; Pcb<CB-0292-3> (recessive) PMID:25447741
- Pka-R1: Pka-R1<18304> (maternal effect) PMID:14993189
- l(3)S128306: l(3)S128306<S128306> (recessive) PMID:9409831
- scaf: scaf<PBss> (recessive) PMID:20530545; scaf<11> (recessive) PMID:20530545; scaf<f01332> (recessive) PMID:20530545
- alc: alc<Ad2> (larval stage, recessive) PMID:18562613; alc<Δ12.125> (larval stage, recessive) PMID:18562613
- ich: ich<05652> (recessive)
- Gprk2: Gprk2<KO> (heat sensitive) PMID:19850026; Gprk2<06936> (recessive) PMID:11319866; Gprk2<06936> (recessive) PMID:12535651
- l(3)S067206b: l(3)S067206b<S067206b> (recessive) PMID:9409831
- Mettl3: Mettl3<Ala2> PMID:33038528; Mettl3<Ala1> PMID:33038528; Mettl3<c2> PMID:21873203; 4 more
- l(3)S058004b: l(3)S058004b<S058004b> (recessive) PMID:9409831
- gsb-n: gsb-n<del> (recessive) PMID:23886579; gsb-n<f06670> (recessive) PMID:23886579
- l(3)S111105: l(3)S111105<S111105> (recessive) PMID:9409831
- Dab: Dab<1>
- Top1: Top1<G0229> (recessive); Top1<G0229>
- Mod(var)E646: Mod(var)E646<E646> (recessive) PMID:11901117
- chb: chb<S068607> (recessive) PMID:9409831; chb<EP3515> PMID:10899121
- l(3)S065303: l(3)S065303<S065303> (recessive) PMID:9409831
- l(3)S138307: l(3)S138307<S138307> (recessive) PMID:9409831
- l(1)G0220: l(1)G0220<G0220> (recessive); l(1)G0220<G0220> (male); l(1)G0220<G0220> (female)
- l(3)S009919: l(3)S009919<S009919> (recessive) PMID:9409831
- cpx: cpx<SH1> PMID:17873870; cpx<SH1> PMID:19914185
- Cyp303a1 (Cytochrome P450 303a1): Cyp303a1<unspecified> (recessive) PMID:2123463
- l(3)S000122b: l(3)S000122b<S000122b> (recessive) PMID:9409831
- l(3)S024151: l(3)S024151<S024151> (recessive) PMID:9409831
- l(3)09291: l(3)09291<09291> (recessive)
- cact: cact<7> (dominant) PMID:10842059; cact<7> PMID:8674707; cact<7> (recessive) PMID:9550723
- Kdm2: Kdm2<DG12810> (recessive) PMID:21124823
- l(3)S135305: l(3)S135305<S135305> (recessive) PMID:9409831
- l(3)S117913: l(3)S117913<S117913> (recessive) PMID:9409831
- l(3)S045608: l(3)S045608<S045608> (recessive) PMID:9409831
- Hsc70-4: Hsc70-4<03550> PMID:11395008
- CkIalpha: CkIα<G0492> (recessive)
- Argl: Argl<CR02434-TG4.1> (nutrition conditional) PMID:38416643
- l(1)3Bb (lethal (1) 3Bb): l(1)3Bb<12> (recessive) PMID:166020
- tyl: tyl<3> (recessive)
- C3G: C3G<MS> PMID:20209136
- l(1)G0097: l(1)G0097<G0097> (recessive)
- Smox: Smox<G0348> (recessive)
- Trhn: Trhn<c01440> PMID:17376153
- Csp: Csp<U1> (recessive, heat sensitive) PMID:9799436; Csp<U1> (recessive) PMID:10575024; Csp<03988> (recessive); 2 more
- Dhpr: Dhpr<17-4> (dominant) PMID:31555733
- msl-2: msl-2<Ubi.Tag:FLAG> (female) PMID:31320325
- l(2)s4989: l(2)s4989<s4989> (recessive)
- Rpn9: Rpn9<S071806b> (recessive) PMID:9409831
- l(3)S063811: l(3)S063811<S063811> (recessive) PMID:9409831
- snl: snl<1> (maternal effect)
- Pvf1: Pvf1<G0146> (recessive)
- Tcp: Tcp<9>
- l(3)neo51: l(3)neo51<1> (recessive)
- trou: trou<unspecified> PMID:12874138
- EndoA: EndoA<CB05084> PMID:17194782
- l(3)97Df: l(3)97Df<1.5> PMID:8099708
- RhoGAP68F: RhoGAP68F<EY05896> PMID:16609869; RhoGAP68F<EP3152> PMID:16609869
- ScsbetaA (Succinyl-coenzyme A synthetase beta subunit, ADP-forming): ScsβA<CC06238> PMID:17194782
- l(1)G0498: l(1)G0498<G0498> (male); l(1)G0498<G0498> (female)
- nanos (nanos): nanos<Scim> (recessive) PMID:11290718
- Mcm10: Mcm10<Scim19> (recessive) PMID:20498296; Mcm10<d08029> (recessive) PMID:20498296
- l(3)S107705b: l(3)S107705b<S107705b> (recessive) PMID:9409831
- Cap-G: Cap-G<K3> (recessive) PMID:15514062; Cap-G<49Ff-2> (recessive, heat sensitive) PMID:3143621
- Hayan (hayan): Hayan<1> (conditional) PMID:22227521
- 5SrRNA: 5SrRNA<03068> (recessive) PMID:9485050
- Spn (Spinophilin): Spn<06911> (recessive) PMID:11279828; Spn<06911> (recessive)
- mtd (mustard): mtd<MI02920-TG4.0> PMID:31785787
- Fmr1: Fmr1<Δ113M> (recessive) PMID:25908854; Fmr1<Δ50M> PMID:25921541; Fmr1<3> (maternal effect) PMID:20463240
- l(3)S060914: l(3)S060914<S060914> (recessive) PMID:9409831
- l(2)40Fg: l(2)40Fg<1> (recessive) PMID:7672575; l(2)40Fg<1> (recessive) PMID:2111264
- FoxP: FoxP<del> (recessive) PMID:30753188
- l(3)S044437: l(3)S044437<S044437> (recessive) PMID:9409831
- Tehao: tho<1> (recessive) PMID:9550716
- l(1)G0260: l(1)G0260<G0260> (recessive)
- bru1: bru1<9> (recessive) PMID:8244010
- l(3)09656: l(3)09656<09656> (recessive)
- osp: osp<rJ571>; osp<rJ571> (recessive)
- wun (wunen): wun<EMS9> PMID:20431117
- l(3)S134408b: l(3)S134408b<S134408b> (recessive) PMID:9409831
- Spps: Spps<1> (pharate adult stage, recessive) PMID:20627963
- wrd: wrd<KO2> PMID:20444422
- mi: mi<SH0818> PMID:19723762; mi<ΔEY22> PMID:19723762
- IKKbeta: IKKβ<1> PMID:9510254
- gwl: gwl<6a> PMID:17997611; gwl<2> PMID:17997611; gwl<3a> PMID:17997611
- Nbr: Nbr<f02257> PMID:22055292
- Gp150: Gp150<2> PMID:12324943; Gp150<3> PMID:12324943
- ox: ox<1> (recessive) PMID:11102369
- l(3)S049215: l(3)S049215<S049215> (recessive) PMID:9409831
- Mkp3: Mkp3<P1> PMID:14701731; Mkp3<P2> PMID:14701731
- l(2)PW8: l(2)PW8<unspecified> (female)
- eff (effete): eff<tre2> (recessive) PMID:9106658; eff<RK1859> PMID:10644410
- ara: ara<B6.8> (recessive) PMID:9584101
- Dlc90F: Dlc90F<04091> (recessive)
- sl(2)AG2: sl(2)AG2<AG2> (recessive) PMID:12324945
- MetRS-m: MetRS-m<HV> PMID:22448145
- GT49-2-4: GT49-2-4<GT49-2-4> (recessive) PMID:11156992
- Cyp6g2: Cyp6g2<KO> PMID:38741075
- Scr: Scr<8> PMID:1743486; Scr<5> PMID:1743486; Scr<6> PMID:1743486; 3 more
- l(3)S125801b: l(3)S125801b<S125801b> (recessive) PMID:9409831
- pds5 (precocious dissociation of sisters 5): pds5<k13312> (recessive)
- Mod(var)1128: Mod(var)1128<1128> (recessive) PMID:11901117
- l(3)S047117: l(3)S047117<S047117> (recessive) PMID:9409831
- l(3)S047214: l(3)S047214<S047214> (recessive) PMID:9409831
- spir: spir<1> (recessive) PMID:31754011
- l(3)S026821: l(3)S026821<S026821> (recessive) PMID:9409831
- zld: zld<ZnF2> PMID:29261646; zld<JAZ> PMID:29261646; zld<CRY2> (maternal effect, recessive, conditional) PMID:30797686; 2 more
- ringer (ringmaker): ringer<915> PMID:27422099
- sif (still life): sif<MI02376-TG4.2> PMID:35240055
- l(3)S066905: l(3)S066905<S066905> (recessive) PMID:9409831
- tnc (tenectin): tnc<82> PMID:29901439
- Adar: Adar<SD23> PMID:17105647; Adar<0> PMID:22658416
- l(3)S103603 (lethal (3) S103603): l(3)S103603<S103603> (recessive) PMID:9409831
- p115: p115<G0246> (female); p115<G0306> (female); p115<G0306> (recessive); 2 more
- l(3)S093909: l(3)S093909<S093909> (recessive) PMID:9409831
- Pabp2: Pabp2<6> (embryonic stage, maternal effect) PMID:16198293; Pabp2<EP2264> (embryonic stage, germline clone, maternal effect) PMID:16198293; Pabp2<6> (recessive) PMID:16198293; 1 more
- scny: scny<f01742> (recessive)
- Tfb5: Tfb5<SH1279> (recessive) PMID:22865882
- l(3)S099102: l(3)S099102<S099102> (recessive) PMID:9409831
- l(2)49Fl: l(2)49Fl<1> (recessive, heat sensitive) PMID:3143621
- Diap1: Diap1<S030605> (recessive); Diap1<21-2s> (recessive) PMID:10675328; Diap1<S060404> (recessive) PMID:9409831; 3 more
- eIF4EHP: eIF4EHP<CP53> (maternal effect) PMID:15882623
- l(3)S009911: l(3)S009911<S009911> (recessive) PMID:9409831
- Ns3 (Nucleostemin 3): Ns3<G0431> (male); Ns3<G0431> (female)
- pyd: pyd<tex2> PMID:18423436; pyd<tex1> PMID:18423436
- l(3)S129515: l(3)S129515<S129515> (recessive) PMID:9409831
- l(3)S072114: l(3)S072114<S072114> (recessive) PMID:9409831
- RanBPM: RanBPM<CB-6232-3> PMID:18762575
- l(3)S120307: l(3)S120307<S120307> (recessive) PMID:9409831
- scat: scat<Δ244> PMID:34712272; scat<Δ312> PMID:34712272; scat<1> (recessive) PMID:9550716
- l(3)S023837b: l(3)S023837b<S023837b> (recessive) PMID:9409831
- polo: polo<X8> (recessive) PMID:10581285; polo<1> PMID:8890161
- trol: trol<13> (recessive) PMID:9842718; trol<6> PMID:4631596
- Sara (Smad anchor for receptor activation): Sara<12> PMID:24803650
- l(3)S006930b: l(3)S006930b<S006930b> (recessive) PMID:9409831
- stj: stj<k10814> (recessive) PMID:18171920
- Zasp52: Zasp52<MI02988> PMID:27783625
- apt (apontic): apt<MY7919> PMID:11438940; apt<MY7919> (recessive)
- S(CycE[JP])59S9: S(CycE<JP>)59S9<59S9> (recessive) PMID:15454540
- ato: ato<1> (recessive) PMID:8196767
- l(3)S134311b: l(3)S134311b<S134311b> (recessive) PMID:9409831
- Trl: Trl<65S19> (recessive) PMID:15454540; Trl<13C> (embryonic stage, maternal effect) PMID:11713290; Trl<13C> PMID:11713290; 1 more
- l(3)S060402: l(3)S060402<S060402> (recessive) PMID:9409831
- Mod(var)E1672: Mod(var)E1672<E1672> (recessive) PMID:11901117
- Su(z)2: Su(z)2<e26> PMID:19528329
- app: app<e6> (recessive) PMID:18804377
- senju: senju<1> PMID:25901322
- l(3)S127508: l(3)S127508<S127508> (recessive) PMID:9409831
- l(3)S004019b: l(3)S004019b<S004019b> (recessive) PMID:9409831
- crb: crb<S138404> (recessive) PMID:9409831; crb<S138404> (recessive)
- Pex19: Pex19<ΔF7> PMID:29282281
- l(3)05057: l(3)05057<05057> (recessive)
- l(3)S080301: l(3)S080301<S080301> (recessive) PMID:9409831
- l(1)G0394: l(1)G0394<G0394> (recessive)
- l(2)214 (lethal (2) 214): l(2)214<214> (recessive) PMID:12618403
- Drice (Death related ICE-like caspase): Drice<17> PMID:16645642; Drice<Δ1> PMID:22351928; Drice<Δ1> PMID:23784845
- l(3)S067501: l(3)S067501<S067501> (recessive) PMID:9409831
- l(1)9Fg (lethal (1) 9Fg): l(1)9Fg<F423>
- kermit: kermit<KG00562> (dominant) PMID:21344130
- Col4a1: Col4a1<DTS-L12> (dominant, embryonic stage, heat sensitive) PMID:22037604; Col4a1<DTS-L14> (dominant, embryonic stage, heat sensitive) PMID:22037604; Col4a1<b-17> (dominant, embryonic stage, heat sensitive) PMID:22037604; 10 more
- l(3)S146006b: l(3)S146006b<S146006b> (recessive) PMID:9409831
- Cdc27: Cdc27<L7123> (recessive) PMID:12082146; Cdc27<L7123> (recessive); Cdc27<L7123> (female limited) PMID:12953067; 1 more
- e(y)3: e(y)3<4> (male limited)
- Dbct (Dihydrolipoamide branched chain transacylase E2): Dbct<Δ> PMID:32680850; Dbct<Δ> PMID:39838082
- unc-4: unc-4<null> PMID:32216875
- l(3)S071814b: l(3)S071814b<S071814b> (recessive) PMID:9409831
- l(3)05050: l(3)05050<05050> (recessive)
- Xrcc2: Xrcc2<CC> (conditional) PMID:32006716
- Ace: Ace<lm38> (recessive) PMID:8730103; Ace<lm35> (recessive) PMID:8730103
- l(3)S022558: l(3)S022558<S022558> (recessive) PMID:9409831
- P32: P32<2> (maternal effect) PMID:25228646
- l(3)S097001: l(3)S097001<S145006> (recessive)
- quag: quag<05089> (recessive)
- trbl: trbl<CB02744> PMID:17194782; trbl<unspecified> PMID:10837248
- Mod(var)1650: Mod(var)1650<1650> (recessive) PMID:11901117
- rictor: rictor<Δ42> PMID:17462592
- l(3)S044631: l(3)S044631<S044631> (recessive) PMID:9409831
- stnA: stnA<1> (recessive) PMID:8462853
- l(3)S119608: l(3)S119608<S119608> (recessive) PMID:9409831
- RabX1: RabX1<Gal4-KO> PMID:33666175
- fz2: fz2<CB02997> PMID:17194782
- Mvl: Mvl<97f> (conditional, female limited) PMID:18281333
- bigmax: bigmax<1> PMID:25916830
- l(3)S044221a: l(3)S044221a<S044221a> (recessive) PMID:9409831
- l(3)S041415: l(3)S041415<S041415> (recessive) PMID:9409831
- l(3)S077009b: l(3)S077009b<S077009b> (recessive) PMID:9409831
- prc (pericardin): prc<MB03017> PMID:29685999
- msl-1: msl-1<S943F> (male, recessive) PMID:23565249; msl-1<P864L> (male, recessive) PMID:23565249; msl-1<Δ84.hs> (male limited) PMID:10619853; 2 more
- l(3)S143206: l(3)S143206<S143206> (recessive) PMID:9409831
- mbo: mbo<05043> (recessive)
- MTF-1: MTF-1<Δ580-791.tub> PMID:22138226; MTF-1<Δ637-791.tub> PMID:22138226
- l(3)06264: l(3)06264<06264> (recessive)
- Hr3: Hr3<EY10268> PMID:20463884; Hr3<EY05451> PMID:20463884
- l(3)S082414a: l(3)S082414a<S082414a> (recessive) PMID:9409831
- lawc: lawc<p1> (recessive) PMID:18716797
- Prp16: Prp16<G0007> (recessive)
- RYBP: RYBP<KG08683> PMID:18562658
- Nprl2: Nprl2<1> (recessive) PMID:27672113
- wake: wake<27-1> (recessive) PMID:26131556; wake<3-10> (recessive) PMID:26131556; wake<32-1> (recessive) PMID:26131556; 2 more
- l(3)S145110: l(3)S145110<S145110> (recessive) PMID:9409831
- l(3)S145609: l(3)S145609<S145609> (recessive) PMID:9409831
- Atg6: Atg6<00096> (recessive)
- l(3)S027114: l(3)S027114<S027114> (recessive) PMID:9409831
- Dark: Dark<k11502> (recessive) PMID:10619023; Dark<1> (larval stage) PMID:16533943
- Dmtn: Dmtn<e01970> (recessive) PMID:23409049
- sm: sm<3> (recessive) PMID:9178010
- l(3)05279: l(3)05279<05279> (recessive)
- l(1)G0344: l(1)G0344<G0344> (recessive)
- pwn: pwn<14S7> (recessive) PMID:12801644; pwn<1> (recessive)
- l(2)49Fa: l(2)49Fa<5> (recessive, heat sensitive) PMID:3143621
- Sting: Sting<CB05477> PMID:17194782
- EcR: EcR<k06210> (pharate adult stage, recessive) PMID:10753511; EcR<06410> (recessive) PMID:9550716
- olf413 (olf413): olf413<MI02014-TG4.0> PMID:38326892
- spoon: spoon<mdi-1> (maternal effect) PMID:27053724
- Urm1: Urm1<n123> PMID:26715182
- ms(3)303: ms(3)303<1> (recessive)
- lsn: lsn<2B6-3> PMID:17268469
- Kr-h1: Kr-h1<k05905> (dominant) PMID:15031105
- l(3)neo35: l(3)neo35<1> (recessive); l(3)neo35<1>
- l(3)S023844b: l(3)S023844b<S023844b> (recessive) PMID:9409831
- l(1)G0141: l(1)G0141<G0141> (recessive)
- mirr: mirr<B1-12> PMID:9477320
- bai: bai<3R-54-20> (recessive) PMID:15166158; bai<3R-54-20> (recessive); bai<G8545> PMID:26002470
- ACOX1: Acox1<CR00998-TG4.1> PMID:32169171
- Spc25: Spc25<3> PMID:6776006
- Parg: Parg<27.1> (pupal stage, cold sensitive) PMID:14676324; Parg<27.1> (embryonic stage) PMID:14676324; Parg<27.1> (larval stage) PMID:14676324
- br: br<rbp-1> (pupal stage) PMID:13680224
- l(3)S111001: l(3)S111001<S111001> (recessive) PMID:9409831
- stai (stathmin): stai<B200> PMID:23840848
- Pdk1: Pdk1<33> PMID:21930778
- mir-14 (mir-14 stem loop): mir-14<Δ1> PMID:12725740
- Toll-9: Toll-9<KO> PMID:21386906
- l(3)07217: l(3)07217<07217> (recessive)
- inv: inv<Δ45> PMID:25172431
- Liprin-beta: Liprin-β<Δ51> (recessive) PMID:21084592
- Hcf: Hcf<HR1> PMID:22174740
- hb: hb<NRE1> (maternal effect) PMID:9660969; hb<NRE8> (maternal effect) PMID:9660969
- l(3)S110610: l(3)S110610<S110610> (recessive) PMID:9409831
- dnc: Pde4<dnc-2> (recessive) PMID:11319866; Pde4<dnc-M14> (recessive) PMID:11319866
- nej: nej<G0470> (recessive); nej<G0112> (recessive)
- l(3)S108406: l(3)S108406<S108406> (recessive) PMID:9409831
- esg: esg<EP2408> (recessive)
- l(3)S042205: l(3)S042205<S042205> (recessive) PMID:9409831
- PRL-1: PRL-1<EP311> (recessive)
- Mod(var)1126: Mod(var)1126<1126> (recessive) PMID:11901117
- feo: feo<8>
- l(3)77CDk: l(3)77CDk<A1> (recessive) PMID:10581285
- Psf2: Psf2<SH0805> (dominant) PMID:22993141
- l(3)S146411b: l(3)S146411b<S146411b> (recessive) PMID:9409831
- sbr: sbr<12> PMID:21655086; sbr<9> (heat sensitive)
- l(3)S110709b: l(3)S110709b<S110709b> (recessive) PMID:9409831
- l(3)S141908: l(3)S141908<S141908> (recessive) PMID:9409831
- mub (mushroom-body expressed): mub<GTDZ-1> (recessive) PMID:11156992
- l(1)G0375: l(1)G0375<G0375> (recessive); l(1)G0375<G0375> (female); l(1)G0375<G0375> (male)
- Diedel: Diedel<1> PMID:26739560
- l(3)S111116b: l(3)S111116b<S111116b> (recessive) PMID:9409831
- l(3)S057310: l(3)S057310<S057310> (recessive) PMID:9409831
- Idh3b: Idh3b<1> (maternal effect) PMID:28104670; Idh3b<1> PMID:10983989
- CCT6: CCT6<G0022> (recessive)
- p38b: p38b<d27> (recessive) PMID:19917724; p38b<d27> PMID:21829386
- l(2)ry41: l(2)ry41<1> (recessive)
- Mod(var)1641: Mod(var)1641<1641> (recessive) PMID:11901117
- SecCl: SecCl<G6893> (recessive) PMID:31097722
- l(3)S026420: l(3)S026420<S026420> (recessive) PMID:9409831
- wts: wts<P2>
- l(3)S099006: l(3)S099006<S099006> (recessive) PMID:9409831
- S6k: S6k<07084> (recessive)
- l(3)S087602: l(3)S087602<S087602> (recessive) PMID:9409831
- rst (roughest): rst<hs.18ZΔ3.1> (adult stage, heat sensitive) PMID:19415632
- PlexB: PlexB<KG00878> PMID:16672342
